# PMC6415956-aau7887 Table S1.xlsx-Table S1 2 KO D0 UP diff-ID

Organism: Homo sapiens
Source: Enrichr library Rummagene signatures
Set type: gene sets mined from supplementary tables of open-access papers
Resource: https://rummagene.com/

Labelled up (212):
HOXB8, ID2, COL5A1, EDA2R, LRP4, PTPN6, GLRX2, REST, NME1, NANOGP1, LEF1, CDX4, CREM, VIM, SLC7A5, ZEB1, WNT1, BTG2, AMER1, ILDR2, AIMP2, SLIT2, BOLL, ATP7A, DUSP10,
SDF4, SFN, IHH, COL7A1, NGFR, CAV1, SPP1, MEIS1, PIR, PRDM1, GREM1, CMKLR1, SNAI2, IFRD1, TAGLN2, SEMA3C, TENM4, PYHIN1, TLL2, NKD1, A2M, DCLK1, DDIT3, TCF7, NME5,
MIXL1, HLX, NANOGP8, ETV4, EPHA2, JAK2, CCND1, PMP22, DMD, ATOH8, VAMP5, CDX2, TNFAIP2, DHRS2, WNT8A, PLAGL1, FGF10, NHLH2, FGF8, AZI2, SLC2A3, FADD, EPAS1, FST, ZNF503,
CDK6, ITGA8, BMPER, MDFI, MMP2, CPT1A, LTBR, NKX6-1, APOLD1, ATF5, DKK1, BLK, TAGLN, SPRY2, WNT5B, TRPM2, GATA3, SPATA16, TGFB1, PDLIM7, LHX1, KLF5, ODF2, WNT10B, FLI1,
GATA6, TBX1, SLC2A14, CSK, HOXB4, WNT11, ANP32B, SMAD3, MEIS2, TBXT, CDH2, ETV3, BMP4, LGALS9C, CDX1, SPATA6, CCR7, HOXB3, MSX1, ITGA5, MTOR, TRIB3, PITX2, ITK, CD79B,
HEY1, ITPKB, HIVEP3, SOX17, NKX2-5, TBL1XR1, DLX2, PREX1, KRT6A, NANOG, WNT9A, HES1, DAB1, MSX2, WNT3A, SEMA7A, FOXB1, NR0B1, FOXC1, IL4R, KAZALD1, FOXC2, NODAL, CREBL2, LAMB1,
ITFG2, MNDA, HAND1, SMPD3, PIK3R1, C1QL4, ID3, KRT6C, DUSP6, RHOB, ANXA1, ITGA3, ZAP70, SOAT1, KRT6B, SHB, CLCF1, SEMA6A, CYP26B1, CADM1, GDPD5, ZNF703, ITGB5, GADD45B, BMP2,
HMGA2, RARA, AMH, RGS19, CYFIP1, LGALS1, LGALS9, MAFF, KRT8, GATA4, PARP11, GPER1, CAPRIN2, EFNB2, MERTK, ROR2, NR5A2, TBX3, LGALS12, WNT3, EGR3, WNT5A, ANGPT2, DLX1, FOXK1,
FZD2, EFNB1, EOMES, ANLN, LGALS9B, GDF3, ANKRD1, CCDC85B, NOCT, ETV5, ELK3, SDK2

Study: PMC6415956
